GO term: metanephric smooth muscle tissue development
Species: Macaca mulatta
Database: Gene Ontology annotations
Description: The process whose specific outcome is the progression of smooth muscle in the metanephros over time, from its formation to the mature structure.
Identifier: GO:0072208
Parent terms: is a kidney smooth muscle tissue development; part of metanephros development
Aspect: biological process
Evidence codes: IEA electronic annotation

Genes annotated directly (2):
- PKD2 (polycystin 2, transient receptor potential cation channel): involved in, IEA
- OSR1 (odd-skipped related transcription factor 1): involved in, IEA
